Akodon montensis: curated Gene Ontology annotations
Source: UniProt-GOA
Evidence codes: ISS sequence or structural similarity

mitochondrial inner membrane (cellular component, GO:0005743)
- MT-CYB (Cytochrome b): located in, ISS
